Compound: ENOXIMONE
Species: Homo sapiens
Database: DGIdb

Targets (5):
- PDE3B (phosphodiesterase 3B): inhibitor; ChEMBL
- PDE3A (phosphodiesterase 3A): inhibitor; ChEMBL, GuideToPharmacology, TEND, TTD, TdgClinicalTrial
- ATAD5 (ATPase family AAA domain containing 5): DTC
- EHMT2 (euchromatic histone lysine methyltransferase 2): DTC
- DRD1 (dopamine receptor D1): DTC
